Organism: Homo sapiens
Source: TransmiR v3, ChIP-seq

Level 1: binding at a predicted promoter (4):
- hsa-mir-12136
- hsa-mir-8089
- hsa-mir-10396a
- hsa-mir-3648-2

Transcription factor: FOXB1 (forkhead box B1)
